# Gamma-carboxylation of protein precursors

Organism: Homo sapiens
Source: Harmonizome dataset Reactome Pathways 2024
Set type: pathway
Association: protein-pathway associations from curated pathways
Measurement: association by literature curation

Genes (10):
BGLAP, F10, F2, F7, F9, GAS6, GGCX, PROC, PROS1, PROZ

Link: https://reactome.org/PathwayBrowser/#/R-HSA-159740
